Organism: Homo sapiens
Source: Enrichr library huMAP
Set type: proteins that physically interact with the named protein or belong to its complex
Resource: http://proteincomplexes.org/

Genes (15):
- ANAPC1 (anaphase promoting complex subunit 1)
- ANAPC10 (anaphase promoting complex subunit 10)
- ANAPC13 (anaphase promoting complex subunit 13)
- ANAPC15 (anaphase promoting complex subunit 15)
- ANAPC16 (anaphase promoting complex subunit 16)
- ANAPC2 (anaphase promoting complex subunit 2)
- ANAPC5 (anaphase promoting complex subunit 5)
- ANAPC7 (anaphase promoting complex subunit 7)
- CDC16 (cell division cycle 16)
- CDC23 (cell division cycle 23)
- CDC26 (cell division cycle 26)
- CDC27 (cell division cycle 27)
- FZR1 (fizzy and cell division cycle 20 related 1)
- NEK2 (NIMA related kinase 2)
- PENK (proenkephalin)

Set: ANAPC4
